Organism: Xenopus laevis
Source: Gene Ontology annotations
Aspect: molecular function
Evidence codes: IEA electronic annotation

Genes annotated directly (1):
- ptpmt1.L (protein tyrosine phosphatase, mitochondrial 1 L homeolog): enables, IEA

GO term: phosphatidylglycerophosphatase activity
Catalysis of the reaction: phosphatidylglycerophosphate + H2O = phosphatidylglycerol + phosphate.
Identifier: GO:0008962
Parent terms: is a phosphatase activity
